forebrain development (GO:0030900)
Danio rerio, FishEnrichr library GO Biological Process GeneRIF Predicted zscore

Set type: genes predicted for the term from their co-expression with genes already linked to it

Genes (62):
akt2, atr, bmper, cavin1b, cbfb, cdon, cep290, chrna6, clu, crabp2b, crb1, dlx2a, dusp4, dusp6, elovl4b, esama, fgf10a, fgf10b, fgf16, fgfrl1a, fscn2b, gfi1aa, gja4, gli2a, igfbp1a,
irf6, irx7, itgb1a, jag2b, jam3b, kita, lhx4, lmo7b, mitfa, mmp15b, mxtx2, myo1b, myo6b, otol1a, pax2a, pax3a, pcsk5a, pkz, plod3, rbm24a, s100s, selenon, slc17a8, slc7a6os, sox10,
sox21a, sox5, sppl2b, spry4, tars1, tbx2b, tfap2a, tfap2c, top2b, unc119a1, ush1c, vegfd
